# autosomal recessive intellectual developmental disorder 5

Organism: Rattus norvegicus
Source: Alliance of Genome Resources disease annotations
Evidence codes: IEA electronic annotation

An autosomal recessive intellectual developmental disorder that has material basis in homozygous mutation in the NSUN2 gene on chromosome 5p15.

Associated genes (1):
- Nsun2 (NOP2/Sun RNA methyltransferase 2): implicated via orthology, IEA based on NSUN2 (Hsa), Nsun2 (Dme)

Identifier: DOID:0081181
Synonyms: INTELLECTUAL DISABILITY, AUTOSOMAL RECESSIVE 5; Mental Retardation, Autosomal Recessive 5; MRT5; NSUN2-RELATED CONDITION
Parent terms: is a autosomal recessive intellectual developmental disorder
